microRNA set: C11orf24
Species: Homo sapiens
Database: miEAA, NPInter mature

microRNAs (54):
hsa-miR-23a-3p, hsa-miR-217-5p, hsa-miR-7-2-3p, hsa-miR-367-3p, hsa-miR-363-5p, hsa-miR-3129-5p, hsa-miR-3128, hsa-miR-144-3p, hsa-miR-103a-2-5p, hsa-miR-199b-5p, hsa-miR-23b-3p, hsa-miR-92a-1-5p, hsa-miR-1245a, hsa-miR-542-3p, hsa-miR-3126-3p, hsa-miR-92b-3p, hsa-miR-25-3p, hsa-miR-363-3p, hsa-miR-340-5p, hsa-miR-96-3p, hsa-miR-3120-3p, hsa-miR-376a-3p, hsa-miR-671-3p, hsa-miR-299-3p, hsa-miR-328-3p,
hsa-miR-500a-3p, hsa-miR-330-3p, hsa-miR-130a-3p, hsa-miR-488-3p, hsa-miR-758-3p, hsa-miR-2277-3p, hsa-miR-4279, hsa-miR-150-3p, hsa-miR-186-3p, hsa-miR-185-3p, hsa-miR-490-3p, hsa-miR-376b-3p, hsa-miR-183-3p, hsa-miR-4644, hsa-miR-6835-3p, hsa-miR-29b-2-5p, hsa-miR-4306, hsa-miR-196b-3p, hsa-miR-576-3p, hsa-miR-32-3p, hsa-miR-154-3p, hsa-miR-4256, hsa-miR-1184, hsa-miR-767-3p, hsa-miR-199a-5p,
hsa-miR-23c, hsa-miR-487a-3p, hsa-miR-1299, hsa-miR-29a-5p
